Gene list: LATS1
Organism: Homo sapiens
Source: Harmonizome dataset KEA Substrates of Kinases
Set type: kinase
Association: substrate-kinase associations from low-throughput or high-throughput phosphoproteomics data
Measurement: association by data aggregation
large tumor suppressor kinase 1. The protein encoded by this gene is a putative serine/threonine kinase that localizes to the mitotic apparatus and complexes with cell cycle controller CDC2 kinase in early mitosis. The protein is phosphorylated in a cell-cycle dependent manner, with late prophase phosphorylation remaining through metaphase. The N-terminal region of the protein binds CDC2 to form a complex showing reduced H1 histone kinase activity, indicating a role as a negative regulator of CDC2/cyclin A. In addition, the C-terminal kinase domain binds to its own N-terminal region, suggesting potential negative regulation through interference with complex formation via intramolecular binding. Biochemical and genetic data suggest a role as a tumor suppressor. This is supported by studies in knockout mice showing development of soft-tissue sarcomas, ovarian stromal cell tumors and a high sensitivity to carcinogenic treatments. Two protein-coding transcripts and one non-protein coding transcript have been found for this gene. [provided by RefSeq, Jul 2012] (NCBI Entrez Gene Database, 9113)
Link: http://www.ncbi.nlm.nih.gov/gene/9113

Genes (3):
CDK1, LATS1, YAP1
